Organism: Gallus gallus
Source: Gene Ontology annotations
Aspect: molecular function
Evidence codes: IEA electronic annotation

Genes annotated directly: enables, IEA (161):
A0A8V0ZVR1, GRID1, LOC107055327, ITPR3, GABRR2, KCNC4, GABRA6, KCNG2, KCNC2, GABRA3, HTR3A, KCNS3, KCNH1, GRID2, KCNMA1, TMEM120A, CHRNA3, GRIK1, P2RX2, KCNA1, KCNA2, HCN1, GLRB, KCNS2, KCNA6,
CHRNB2, GABRA1, TRPV4, SCN4A, TRPM2, CACNA1C, HCN2, TRPM5, GRIN3A, CHRNA10, CATSPER4, TPCN3, SCNN1G, KCNH2, TRPV2, GRIA1, GRIN2A, KBP, KCNG3, CHRNB1, CHRNA7, KCNA4, GABRD, KCNU1, TPTE,
KCNQ3, KCNF1, P2RX6, KCNH6, GRIK4, ITPR1, KCNG4, KCNQ1, CACNA1D, TRPA1, RYR3, A0A8V0ZJZ3, KCNS1, KCND3, GABRA4, TRPM3, SCN9A, KCNQ4, RYR2, TRPC5, GRIA4, P2RX4, KCNH7, CHRNA9, KCNB2,
LOC395944, TRPV6, P2RX3, CNGA4, SCN2A, CHRNA4, CACNA1F, CHRNG, CACNA1I, GLRA3, P2RX7, CHRNA6, CHRND, TPCN2, GRIK2, GRIK3, KCNH5, GABRG2, TRPM1, GABRA2, P2RX1, GRIN2C, KCNB1, GABRG1, A0A8V0Y8D1,
GABRR1, GRIA2, CHRNA5, KCNG1, GRIN2B, TRPC6, GLRA2, CACNA1E, GABRG3, CNGA2, CACNA1A, KCNH8, CACNA1S, KCND2, CHRNA2, CHRNB4, CHRNA8, KCNV1, SCN5A, HTR3AL, TRPV3, KCNC1, GABRA5, GJC3, CNGA3,
GLRA4, KCNQ5, CACNA1H, GABRB2, SCN3A, HCN3, TRPV1, SCN11A, GABRR3, KCNA3, CHRNA1, CACNA1B, GRIN3B, KCNQ2, CHRNB3, KCNV2, LOC101748756, CACNA1G, GRIN1, LOC428967, CNGA1, GABRP, SCN1A, TRPC4, NALCN,
KCNK3, HVCN1, GABRQ, GABRE, SCN8A, ITPR2, GRIA3, HCN4, KCNA10, GABRB3, GLRA1

Further genes annotated to more specific terms (210):
A0A3Q2UC75, A0A8V0XEZ3, A0A8V0YJ84, A0A8V0YMA3, A0A8V0YTN5, A0A8V0YTP2, A0A8V0ZXX8, A0A8V1A1B4, A0A8V1A2M7, ABCC8, ANO1, ANO10, ANO4, ANO6, ANO8, ANO9, ANXA1, ANXA10, ANXA11, ANXA13, ANXA2, ANXA4, ANXA5, ANXA6, ANXA7,
ANXA8L1, AQP1, ASIC1, ASIC1L, ASIC2, ASIC4, ASIC5, ATP5B, ATP5C1, ATP5D, ATP5E, ATP5F1AW, ATP5F1AZ, ATP5G1, ATP5H, ATP5J2, ATP5L, ATP5O, ATP5PB, BEST1, BEST3, BEST4, BNIP1, BSND, CACHD1,
CACNA2D1, CACNA2D2, CACNA2D3, CACNB1, CACNB2, CACNB4, CACNG1, CACNG2, CACNG3, CACNG4, CALHM1, CALHM3, CALHM4, CALHM6, CFTR, CLCA2, CLCC1, CLCN1, CLCN2, CLCN3, CLCN4, CLCN5, CLCN6, CLCN7, CLCNKB,
CLIC2, CLIC3, CLIC5, CLIC6, FAIM2, GHITM, GPHRB, GRM7, KCNAB1, KCNAB2, KCNE1, KCNE2, KCNE3, KCNE4, KCNE5, KCNIP2, KCNJ1, KCNJ11, KCNJ12, KCNJ13, KCNJ15, KCNJ16, KCNJ2, KCNJ3, KCNJ4,
KCNJ5, KCNJ6, KCNJ8, KCNK10, KCNK12, KCNK13, KCNK15, KCNK16, KCNK17, KCNK18, KCNK2, KCNK4, KCNK5, KCNK7, KCNK9, KCNMB1, KCNMB2, KCNMB4, KCNN1, KCNN2, KCNN3, KCNT1, KCNT2, LOC107050029, LOC107056693,
LOC421108, LOC428244, LOC429785, LRRC26, LRRC52, LRRC55, LRRC8A, LRRC8D, MCOLN1, MCOLN2, MCOLN3, MCU, MFSD8, MT-ATP6, MTNAP1, NCS1, NOX5, NTRK2, OCA2, ORAI1, ORAI2, OTOP1, OTOP2, OTOP3, P2RX5,
PACC1, PANX1, PANX3, PIEZO1, PIEZO2, PKD1, PKD1L2, PKD2L1, PKD2L2, PKDREJ, PSEN1, SCN4B, SCNN1A, SCNN1B, SCNN1D, SEC61A1, SLC1A1, SLC1A4, SLC24A1, SLC24A2, SLC24A3, SLC24A4, SLC24A5, SLC26A11, SLC26A7,
SLC26A8, SLC26A9, SLC4A11, SLC7A11, SNAP25, STIM2, TMBIM1, TMBIM4, TMBIM6, TMC1, TMC2, TMC3, TMC5, TMC6, TMC7, TMCO1, TMEM173, TMEM175, TMEM37, TMEM38A, TMEM38B, TMEM43, TMEM63A, TMEM63B, TMEM63C,
TMEM87B, TRPC1, TRPC3, TRPC7, TTYH1, TTYH3, UNC80, VDAC1, VDAC2, VDAC3

GO term: monoatomic ion channel activity
Enables the facilitated diffusion of a monoatomic ion (by an energy-independent process) by passage through a transmembrane aqueous pore or channel without evidence for a carrier-mediated mechanism. May be either selective (it enables passage of a specific ion only) or non-selective (it enables passage of two or more ions of same charge but different size).
Identifier: GO:0005216
Parent terms: is a monoatomic ion transmembrane transporter activity; is a channel activity
Child terms with annotated genes: voltage-gated monoatomic ion channel activity (144); monoatomic anion channel activity (68); monoatomic cation channel activity (286); mechanosensitive monoatomic ion channel activity (13); ligand-gated monoatomic ion channel activity (148); temperature-gated ion channel activity (2)
